Organism: Rattus norvegicus
Source: Gene Ontology annotations
Aspect: cellular component
Evidence codes: IEA electronic annotation; ISO sequence orthology

Genes annotated directly (2):
- Fosl2: part of, ISO
- Junb: part of, ISO

Genes annotated directly: part of, IEA; ISO (4):
Nfatc2, Jund, Fos, Jun

GO term: transcription factor AP-1 complex
A heterodimeric transcription factor complex composed of proteins from the c-Fos, c-Jun, activating transcription factor (ATF) or JDP families. The subunits contain a basic leucine zipper (bZIP) domain that is essential for dimerization and DNA binding. Jun-Fos heterodimers bind preferentially to a heptamer consensus sequence (TPA responsive element (TRE)), whereas Jun-ATF dimers bind the cyclic AMP responsive element (CRE) to regulate transcription of target genes.
Identifier: GO:0035976
Synonyms: Activating protein 1 complex; AP-1 complex; AP1 complex; transcription factor AP1 complex
Parent terms: is a RNA polymerase II transcription regulator complex
